Gene list: PMC8755441-mmc3.xlsx-IRF1-UP-encode
Species: Homo sapiens
Database: Enrichr library Rummagene signatures
Study: PMC8755441
Set type: gene sets mined from supplementary tables of open-access papers
Resource: https://rummagene.com/

Labelled up (252):
ACOT13, ANKRD13A, ANKRD37, ANKRD53, APOBEC3B, APOBEC3D, APOBEC3F, APOBEC3G, APOBEC3H, APOL1, APOL2, APOL6, APPBP2, ARID4B, ATF7IP, ATG2B, ATP23, ATP6V1E1, B2M, B3GALNT2, BAK1, BRCA1, CASP7, CASP8, CCRL2,
CDC45, CHD8, CKS1B, CLTC, CMPK2, CNOT8, COG5, COQ4, COX7B, CREB1, CYCS, CYTH1, DCTN4, DDX3X, DHPS, DNAJA1, DNAJB4, DNM2, DNPEP, DTX3L, DUS4L, DUSP10, DYNC1LI1, EARS2, EIF2AK4,
EIF5B, ELK4, ELOC, ERAP1, EXO1, FAH, FAM111A, FANK1, FBXL5, FER, FKBP15, FLT3LG, FOXP1, G3BP2, GDI2, GGPS1, GMPR, GNB4, GPATCH3, GUK1, H2AC4, H2AC8, H2AZ2, H2BC13, H3C13,
H3C14, H3C15, H3C2, H4C1, H4C11, H4C12, H4C13, H4C14, H4C15, H4C16, H4C2, H4C3, H4C4, H4C5, H4C6, H4C8, H4C9, HDHD2, HEXD, HINT2, HNRNPUL1, HSDL2, IDH3G, IFI35, IL17RC,
IRF2, ISG15, JUN, JUND, KDSR, KLHDC3, LCMT1, LIG3, LMBR1L, LMNA, LRG1, LRRCC1, LSM6, MBOAT7, MCCC2, MDK, MEA1, MED15, MOV10, MPV17L2, MRPL32, MSRA, MT1X, MT2A, MUC1,
MX1, MX2, NAMPT, NBN, NFIA, NIPSNAP3A, NIPSNAP3B, NME1, NME1-NME2, NME2, NME2P1, NME6, NOCT, NR6A1, NRIP1, NUB1, OGFOD3, OGFR, PAFAH2, PARP12, PARP14, PARP9, PATL1, PHTF2, PLK4,
PLSCR1, POLR3D, POU3F2, PPP2R2A, PRR11, PRR14, PSMA2, PSMA3, PSMA5, PSMB1, PSMB10, PSMB8, PSME1, PSME2, PSMG4, PTPN2, RAB10, RAB5A, RAB5B, RALY, RBCK1, RBM43, RFX1, RHOBTB3, RNF149,
RNF31, RNF32, RPS12, SCAF4, SEC22B, SEC23B, SHC1, SIAH2, SKA2, SLC12A5, SLC17A5, SLC25A22, SLC25A37, SLC31A1, SLC3A2, SLC43A3, SMARCA5, SMARCAL1, SOCS1, SP140, SP140L, SP2, SP5, SPRYD4, SRGN,
SRSF4, SSBP1, SSR4, SSX2IP, ST7, STAT1, STAT2, STAT5A, STAT6, STRIP1, STT3A, STX17, TBP, TDP2, TMED7, TMED7-TICAM2, TMEM60, TMSB10, TNFRSF14, TNFRSF1B, TNNI3, TNRC18, TRIM21, TRIM38, TRIM56,
TRUB2, TSEN34, TTC32, TXNDC9, UBAP2L, UBE2L6, UBFD1, UFD1, UNK, USF1, USP33, USP42, VAMP5, WARS1, WBP4, WDR25, WDR74, WEE1, XPO6, XRN1, YWHAG, ZC3HAV1, ZDHHC14, ZNF280B, ZNF646,
ZNF668, ZNFX1
